Disease: pancreatic cancer
Species: Mus musculus
Database: Rat Genome Database disease ontology annotations
Description: An endocrine gland cancer located in the pancreas.
Identifier: DOID:1793
Synonyms: cancer of pancreas; cancer of the pancreas; malignant neoplasm of body of pancreas; malignant neoplasm of head of pancreas; malignant neoplasm of tail of pancreas; pancreas cancer
Parent terms: is a endocrine gland cancer; is a Pancreatic Neoplasms
Child terms with annotated genes: pancreatic squamous cell carcinoma (1); malignant exocrine pancreas neoplasm (1073); pancreatic endocrine carcinoma (16); islet cell tumor (20); non-functioning pancreatic endocrine tumor (3); Adult Pancreatic Cancer (1); Pancreatic Intraepithelial Neoplasia (7); Familial Pancreatic Carcinoma (1108); Melanoma-Pancreatic Cancer Syndrome (1); Gastro-Enteropancreatic Neuroendocrine Tumor (18)
Further genes annotated only to more specific terms: 1981
Evidence codes: EXP inferred from experiment; IAGP association of genotype and phenotype; IDA direct assay; IEP expression pattern; IMP mutant phenotype; ISO sequence orthology

Genes annotated directly (279):
- A4gnt (alpha-1,4-N-acetylglucosaminyltransferase): ISO PMID:16441422
- Abcc2: ISO PMID:19020751
- Abcc3: severity, ISO PMID:15688370
- Abcc5: ISO PMID:15688370
- Abo: ISO from CTD PMID:19648918; ISO PMID:20103627
- Ace: IMP PMID:19880966
- Acvr1: ISO PMID:9714055
- Acvr1b: ISO from CTD; ISO from OMIM; ISO PMID:11248065; 1 more
- Acvr2a: ISO PMID:9714055
- Adam15: ISO PMID:17465204
- Adam9: ISO PMID:17465204
- Adgre5: ISO PMID:12428789
- Adh1: ISO PMID:19068087
- Adm: ISO PMID:16841081 | disease progression, ISO PMID:17363587
- Ager: ISO PMID:20398646
- Agtr2: ISO PMID:11916627
- Ahr: ISO from CTD PMID:12203118; ISO PMID:12203118
- Akt1: severity, ISO PMID:20697673 | treatment, ISO PMID:11595724
- Akt2: ISO PMID:16847462; ISO PMID:19506583
- Alb: disease progression, ISO PMID:18154768; ISO PMID:20508721
- Aldh1a1: ISO PMID:19216797
- Aldh2: susceptibility, ISO PMID:15714130; ISO PMID:19068087
- Alox12b: ISO from CTD PMID:30258081
- Alox5: ISO PMID:12163367; ISO PMID:12481414; ISO from CTD PMID:30258081
- Ang: disease progression, ISO PMID:8665497
- Anxa1: ISO PMID:17974280; ISO PMID:19173988
- Anxa10 (annexin A10): ISO from CTD PMID:28369074
- Apaf1: ISO PMID:17224646
- Apc: IAGP PMID:7478622; ISO from ClinVar PMID:11852337; ISO PMID:1423316
- Apoa1: ISO PMID:17312459; ISO PMID:17332923
- Apoe: ISO PMID:16215274
- Arid1a: ISO PMID:23355908
- Arid1b: ISO PMID:23355908
- Arpc1a: ISO PMID:19145645
- Artn: ISO PMID:20395845 | disease progression, ISO PMID:19304517
- Atm: ISO PMID:16520463; ISO PMID:18381943; ISO from CTD PMID:26098866 | susceptibility, ISO PMID:19147782
- Atr: ISO PMID:18381943
- Atrx: ISO from CTD PMID:21252315
- Axl: ISO from CTD PMID:26206560
- B3galt5: ISO PMID:14555842
- Bad: treatment, ISO PMID:23523869
- Bag3: ISO PMID:11513873
- Bag4: ISO PMID:10799310
- Bap1: ISO from CTD PMID:25231345
- Bcar1: ISO from CTD PMID:26098869
- Bcl2l1: ISO from CTD PMID:16904634 | severity, ISO PMID:17941720
- Bid: ISO PMID:15943879
- Boc: ISO PMID:18772397
- Braf: IMP PMID:22628411; ISO PMID:22871572 | disease progression, IMP PMID:18490924
- Brca1: ISO from OMIM; ISO from ClinVar PMID:10090881; ISO from ClinVar PMID:10196379; 12 more
- Brca2: ISO from OMIM; ISO from ClinVar PMID:10227398; ISO from ClinVar PMID:10399947; 28 more | susceptibility, ISO PMID:22187320
- Bsg: ISO from CTD PMID:36574092
- Bub1b: ISO PMID:17242465
- Cacybp: disease progression, ISO PMID:18765951
- Cap1: disease progression, ISO PMID:19188911
- Capn10: susceptibility, ISO PMID:20178008
- Casp8: ISO PMID:19843670 | susceptibility, ISO PMID:18483392
- Casp9: susceptibility, ISO PMID:20357690 | treatment, ISO PMID:19209030
- Cat: disease progression, ISO PMID:12499913
- Cbr4: ISO from ClinVar PMID:25741868
- Cckar: ISO PMID:10457335; ISO PMID:8222074
- Cckbr: ISO PMID:1458479; ISO PMID:8222074 | disease progression, ISO PMID:8302799 | susceptibility, ISO PMID:15688412
- Ccl20: ISO PMID:10225458; ISO from CTD PMID:30603057
- Ccl5: IMP PMID:19155524
- Ccnd1: ISO PMID:22722256 | disease progression, IEP PMID:11159909 | treatment, ISO PMID:17541034
- Ccng1: treatment, ISO PMID:11177556
- Ccr4: ISO PMID:12761880
- Ccr5: IMP PMID:19155524
- Cd24a: ISO from CTD PMID:28369074
- Cd44: ISO from CTD PMID:17446842
- Cdc42: severity, ISO PMID:28181096
- Cdh1: ISO from CTD PMID:18223216
- Cdk4: ISO PMID:22477723; ISO PMID:22761470 | disease progression, IEP PMID:11159909 | susceptibility, IMP PMID:24531709
- Cdkn2a: ISO from CTD PMID:10627132; ISO PMID:18772397
- Cflar (CASP8 and FADD-like apoptosis regulator): ISO from CTD PMID:20876774
- Cftr: onset, ISO PMID:16227367
- Chek1: disease progression, ISO PMID:18381943
- Cldn4: ISO PMID:19555390; ISO PMID:19793693
- Clptm1: ISO from CTD PMID:26098869
- Cnr1: ISO from CTD PMID:16818650
- Cnr2: ISO from CTD PMID:16818650
- Ctnnb1: ISO from CTD PMID:18223216
- Cxcl15: ISO from CTD PMID:18307536
- Cycs: ISO PMID:11920648
- Cyp17a1: susceptibility, ISO PMID:19642097
- Daxx: ISO from CTD PMID:21252315
- Ddr1: treatment, IAGP PMID:31310125
- Dpyd: ISO from CTD PMID:17443278; ISO PMID:18309485 | disease progression, ISO PMID:20072795
- Dyrk1a: ISO from CTD PMID:31838052
- E2f1: treatment, ISO PMID:28344092
- Efemp1 (epidermal growth factor-containing fibulin-like extracellular matrix protein 1): ISO from CTD PMID:19208748
- Egf: ISO PMID:19506583 | disease progression, ISO PMID:1347773
- Egfr: ISO PMID:17452677; ISO PMID:19506583; ISO from CTD PMID:27720938
- Eif4a3: ISO PMID:15796914
- Epcam: ISO from CTD PMID:17446842
- Epha3: ISO PMID:14670182
- Ercc1: susceptibility, ISO PMID:27050953
- Ercc2: ISO PMID:16458430; ISO PMID:18544627 | treatment, ISO PMID:21404106
- Ercc4: ISO PMID:18544627
- Etaa1: ISO from CTD PMID:26098869
- Ezh2: ISO PMID:22222375
- Fanca: ISO PMID:15591268
- Fancc: ISO PMID:15695377; ISO PMID:16243825
- Fancg: ISO PMID:16243825
- Fasl: ISO PMID:11115536 | resistance, ISO PMID:18483392 | severity, ISO PMID:12370548
- Fgf13: ISO from CTD PMID:19917848
- Fgf2 (fibroblast growth factor 2): ISO PMID:11478488; ISO PMID:11562741; ISO PMID:12670449 | severity, ISO PMID:9293890
- Flt3l: ISO PMID:16528542
- Foxp1: ISO from CTD PMID:25485836
- Fscn1: severity, ISO PMID:17696949
- Fxyd3: ISO from CTD PMID:16003754
- Gadd45a: ISO from CTD PMID:19003803
- Gdnf: severity, ISO PMID:18652760
- Gli1: ISO PMID:18772397; ISO PMID:21186299
- Gli3: ISO PMID:18772397
- Gnas (GNAS complex locus): ISO PMID:12771991
- Golm1: ISO PMID:37338014
- Gstp1: ISO PMID:19536452 | susceptibility, ISO PMID:19786118
- Hgf: ISO PMID:20017454
- Hif1a: ISO from CTD PMID:16628086
- Hnf1b: ISO from CTD PMID:39887605
- Hs3st2: ISO PMID:12527896
- Hspb1: disease progression, ISO PMID:21833720
- Icam1: ISO PMID:11815996
- Ifna1: ISO from CTD PMID:17198089
- Ifna2 (interferon alpha 2): ISO from CTD PMID:12738744
- Ifng: ISO PMID:19152246
- Igf1: susceptibility, ISO PMID:19064563
- Igf1r (insulin-like growth factor I receptor): ISO PMID:14559833; ISO PMID:19732452; ISO PMID:19885860
- Il10: ISO PMID:17235586; ISO PMID:30610790 | disease progression, ISO PMID:30304975 | susceptibility, ISO PMID:19250218
- Il13: ISO PMID:12808442 | disease progression, ISO PMID:18758789
- Il13ra2: treatment, ISO PMID:11748276
- Il1a: ISO PMID:7787209
- Il1b: ISO PMID:7787209 | susceptibility, ISO PMID:19251436
- Il2: treatment, ISO PMID:9080118
- Il24: ISO from CTD PMID:15580305
- Il3: ISO PMID:15843207
- Il4: IDA PMID:10404069; ISO PMID:12097255 | disease progression, ISO PMID:19957810
- Il4ra: disease progression, ISO PMID:18758789
- Il6: ISO PMID:30610790 | disease progression, ISO PMID:30304975
- Ilk (integrin linked kinase): ISO PMID:18772397
- Inpp4b: ISO from CTD PMID:29415082
- Ins2: IDA PMID:19628082 | disease progression, ISO PMID:19152242 | susceptibility, ISO PMID:19375425; ISO PMID:19572116
- Itga11: ISO PMID:18772397
- Itga4: ISO PMID:18772397
- Itga9: ISO PMID:18772397
- Kdr (kinase insert domain protein receptor): ISO from CTD PMID:12385004; ISO PMID:19930156
- Klf5: ISO from CTD PMID:26098869
- Kras: ISO from OMIM; ISO from CTD PMID:14520703; ISO PMID:18772397; 1 more | disease progression, ISO PMID:11115351
- L1cam: treatment, ISO PMID:22095073
- Ldha: ISO from CTD PMID:29384525
- Lig3 (ligase III, DNA, ATP-dependent): resistance, ISO PMID:19147782
- Lig4: susceptibility, ISO PMID:19147782
- Lrp2: ISO PMID:18772397
- Lum: disease progression, ISO PMID:17671699; ISO PMID:19843670
- Ly6e: ISO from CTD PMID:17446842
- Manf: ISO PMID:9174057
- Map2k4: ISO PMID:18772397
- Men1: ISO PMID:17278096; ISO from CTD PMID:17961653
- Met: ISO PMID:19506583; ISO PMID:9211490 | severity, ISO PMID:15448002
- Mgat4a (mannoside acetylglucosaminyltransferase 4, isoenzyme A): ISO PMID:16434023
- Mgmt: ISO PMID:19118063
- Mir107 (microRNA 107): severity, ISO PMID:28720759
- Mir1193: ISO from CTD PMID:29859832
- Mki67: ISO PMID:20137856 | disease progression, ISO PMID:20350215
- Mmp2: ISO PMID:11961486; ISO from CTD PMID:30603057; ISO PMID:7635566
- Mmp9: IMP PMID:18030366; IMP PMID:18445772; ISO from CTD PMID:22952646; 1 more | disease progression, ISO PMID:19629003
- Mpo (myeloperoxidase): resistance, ISO PMID:18205184
- Msln: ISO from CTD PMID:11751476; ISO PMID:17019794; ISO PMID:17785569; 2 more
- Mtap: ISO PMID:15534104
- Mthfr: susceptibility, ISO PMID:16737574
- Mtor: ISO PMID:23149918
- Mtr: susceptibility, ISO PMID:18843018
- Mtrr: ISO PMID:18843018 | susceptibility, ISO PMID:18515090
- Muc1: ISO PMID:18039393; ISO PMID:18383873; ISO PMID:18575732; 2 more | disease progression, ISO PMID:14654947
- Muc16 (mucin 16): ISO PMID:19377061
- Muc4: ISO PMID:11751498; ISO PMID:16274046; ISO PMID:17595659; 1 more | disease progression, ISO PMID:17406026
- Muc5ac: ISO PMID:14654947; ISO PMID:19377061
- Muc6: ISO PMID:10209489
- Myc: IMP PMID:22024988; ISO from CTD PMID:25961927
- Nap1l1 (nucleosome assembly protein 1-like 1): ISO PMID:25071868
- Nat1: ISO PMID:18006927 | susceptibility, ISO PMID:18006927; ISO PMID:18499698
- Nat2: susceptibility, ISO PMID:18027363
- Ncam1: disease progression, ISO PMID:11249065 | severity, ISO PMID:10374842
- Nfkbia: ISO from CTD PMID:15861417
- Ngfr: severity, ISO PMID:16704535
- Nos2: ISO PMID:15165031 | disease progression, IDA PMID:11687972; IMP PMID:11196200
- Notch1: disease progression, IMP PMID:17297654
- Nr4a1: ISO from CTD PMID:20660371
- Nr5a2: ISO from CTD PMID:20101243
- Nrp1 (neuropilin 1): ISO from CTD PMID:15956974
- Ntrk1: severity, ISO PMID:16704535
- Nuf2: ISO PMID:26045769
- Ogg1 (8-oxoguanine DNA-glycosylase 1): ISO PMID:18559563 | disease progression, ISO PMID:17230526
- Palb2: ISO from OMIM; ISO from ClinVar PMID:100849; ISO from ClinVar PMID:16199547; 3 more | susceptibility, ISO PMID:19264984
- Palld: IEP PMID:20436683; ISO from CTD; ISO from ClinVar PMID:10454945; 2 more | susceptibility, ISO from OMIM
- Pbrm1: ISO PMID:23355908
- Pdgfra: ISO PMID:14695158; ISO PMID:7665222
- Pdx1: ISO from CTD PMID:19077462
- Pfn1: ISO PMID:16215274
- Plau: ISO from CTD PMID:10467400
- Polb: disease progression, ISO PMID:17230526
- Ppard: IMP PMID:17652168 | disease progression, ISO PMID:17652168
- Pparg: ISO from CTD PMID:11034103; ISO PMID:19152448 | susceptibility, ISO PMID:19436234
- Ptch1: ISO from CTD PMID:19077462; ISO PMID:19396459
- Pten: ISO PMID:19506583; ISO from CTD PMID:19917848
- Ptgs2: ISO from CTD PMID:10485483; ISO PMID:19820419; ISO PMID:20216081 | susceptibility, ISO PMID:19062735; ISO PMID:19422084
- Pthlh: ISO from CTD PMID:17625444
- Rabl3 (RAB, member RAS oncogene family-like 3): ISO from ClinVar; ISO from CTD PMID:31406347 | susceptibility, ISO from OMIM
- Rad51: ISO PMID:20197614
- Rad54l: ISO PMID:16540687
- Rap1gap: ISO PMID:16424023; ISO from CTD PMID:22614916
- Rb1: ISO from CTD PMID:21699781
- Recql (RecQ protein-like): ISO PMID:16540687; ISO PMID:18422747; ISO PMID:19768149
- Rela: ISO PMID:9918209
- Ret: disease progression, ISO PMID:16269310
- Rhbdd1: ISO from CTD PMID:35442567
- Rrm2: ISO PMID:19568409
- Runx3: disease progression, ISO PMID:18475302
- Rxra (retinoid X receptor alpha): ISO PMID:19152448
- Sel1l: ISO PMID:14508516
- Serpina1e: disease progression, ISO PMID:2323846
- Sf3b4: ISO PMID:28351319
- Shh: ISO PMID:19506583
- Sinhcaf: ISO from CTD PMID:35213078
- Slc1a5: ISO from CTD PMID:35929395
- Slc29a1: ISO from CTD PMID:18728667
- Slco2b1: ISO PMID:21625523
- Smad2: ISO PMID:10505717
- Smad3: ISO PMID:18772397
- Smad4: ISO from CTD; ISO from OMIM; ISO PMID:18772397; 1 more
- Smad7: ISO PMID:10498890
- Smarca4: ISO PMID:23355908
- Smo: IMP PMID:19460966; ISO PMID:19396459 | treatment, ISO PMID:22859707
- Smurf1: ISO PMID:17726579
- Sncg: ISO PMID:15221989
- Snw1: susceptibility, ISO PMID:20056645
- Sod1: ISO PMID:12499913
- Sod2: ISO from CTD PMID:11328670; ISO PMID:12700280 | disease progression, ISO PMID:12499913 | susceptibility, ISO PMID:18205184
- Spink1: ISO from CTD PMID:19896093
- Spp1: ISO PMID:15970685
- Sst: ISO from CTD PMID:2868874
- Sstr1 (somatostatin receptor 1): ISO from CTD PMID:17625444
- Sstr2: ISO from CTD PMID:15259086
- Sstr3: ISO from CTD PMID:17625444
- Stat3: ISO from CTD PMID:22348037
- Stk11 (serine/threonine kinase 11): ISO from OMIM; ISO from CTD PMID:26098869
- Sugct: ISO from CTD PMID:26098869
- Sycp1: ISO from CTD PMID:14991579
- Tcf7l2: ISO PMID:18772397
- Tert: ISO from CTD PMID:25086665
- Tfpi2: ISO from CTD PMID:16965396
- Tgfa: ISO PMID:1401070; ISO PMID:17785207; ISO PMID:19506583
- Tgfb1: ISO from CTD PMID:23992306 | disease progression, ISO PMID:16933058; ISO PMID:18787407
- Tgfbr2: ISO PMID:11866987; ISO PMID:18772397; ISO PMID:9850059 | disease progression, ISO PMID:9365135
- Tgm2: ISO from CTD PMID:30108682
- Thbs1: ISO PMID:10766168; ISO PMID:16757110 | disease progression, ISO PMID:20203415
- Tnf: ISO from CTD PMID:16211219
- Tnfsf10: ISO from CTD PMID:11234897
- Trp53: EXP from CTD PMID:23873029; ISO from CTD; ISO PMID:18772397
- Trp53bp1: IMP PMID:11585747
- Trp63: ISO from CTD PMID:26098869
- Tsc2: ISO from CTD PMID:19917848
- Tymp: ISO from CTD PMID:17443278; ISO PMID:19671868
- Tyms: ISO from CTD PMID:19020767
- Uck2: ISO PMID:12149149
- Ugt1a7c: ISO PMID:12806614
- Vcam1: ISO PMID:17652277
- Vegfb: ISO from CTD PMID:24604347
- Vhl: ISO PMID:19690016; ISO PMID:9488521
- Wnt9a: ISO PMID:18772397
- Wt1: ISO from CTD PMID:19196508
- Xpc: ISO PMID:18559563
- Xpo1: exacerbates, ISO PMID:20003838
- Xpo5: IEP PMID:26516699
- Xrcc1: ISO PMID:16520463
- Xrcc2: ISO PMID:16540687; ISO PMID:17986315
- Xrcc3: ISO PMID:18559563
- Znrf3: ISO from CTD PMID:25086665

Shown not to apply (4):
- Cftr : no association, ISO PMID:17072959
- Manf : no association, ISO PMID:17072959
- Mtr : no association, ISO PMID:16737574
- Ugt1a7c : no association, ISO PMID:17072959
